Organism: Homo sapiens
Source: miEAA, miRTarBase mature

microRNAs (32):
- hsa-miR-103a-3p
- hsa-miR-1203
- hsa-miR-125a-5p
- hsa-miR-130b-3p
- hsa-miR-1910-5p
- hsa-miR-19b-3p
- hsa-miR-2861
- hsa-miR-30a-5p
- hsa-miR-30b-5p
- hsa-miR-30c-5p
- hsa-miR-30d-5p
- hsa-miR-30e-5p
- hsa-miR-3150b-3p
- hsa-miR-3197
- hsa-miR-330-5p
- hsa-miR-4487
- hsa-miR-4505
- hsa-miR-4524a-3p
- hsa-miR-455-3p
- hsa-miR-4649-3p
- hsa-miR-4784
- hsa-miR-485-5p
- hsa-miR-5787
- hsa-miR-593-5p
- hsa-miR-6075
- hsa-miR-6722-5p
- hsa-miR-6746-3p
- hsa-miR-6765-5p
- hsa-miR-6884-5p
- hsa-miR-7162-3p
- hsa-miR-765
- hsa-miR-93-5p

microRNA set: NDEL1
